Organism: Canis lupus familiaris
Source: Gene Ontology annotations
Aspect: biological process
Evidence codes: IBA biological aspect of ancestor; IEA electronic annotation

Genes annotated directly: involved in, IEA (341):
A0A8I3MCP6, A0A8I3MF17, A0A8I3MFN0, A0A8I3MFX5, A0A8I3MH53, A0A8I3MHP2, A0A8I3MHR3, A0A8I3MIG3, A0A8I3MIK7, A0A8I3MIL1, A0A8I3MJP9, A0A8I3MKB4, A0A8I3MKY1, A0A8I3ML69, A0A8I3MLF5, A0A8I3MME4, A0A8I3MPT3, A0A8I3MQ91, A0A8I3MQA9, A0A8I3MSN1, A0A8I3MSV8, A0A8I3MTG8, A0A8I3MTZ2, A0A8I3MVA1, A0A8I3MWI7,
A0A8I3MXD5, A0A8I3MY50, A0A8I3MY99, A0A8I3MYT3, A0A8I3MYX0, A0A8I3MZ02, A0A8I3MZI0, A0A8I3N0R0, A0A8I3N0W2, A0A8I3N1E2, A0A8I3N253, A0A8I3N3Q2, A0A8I3N3R7, A0A8I3N5A6, A0A8I3N5L8, A0A8I3N5V6, A0A8I3N6Y5, A0A8I3N7W1, A0A8I3N9B2, A0A8I3NAJ4, A0A8I3NBC5, A0A8I3NDK1, A0A8I3NEV9, A0A8I3NG76, A0A8I3NIU5,
A0A8I3NJK5, A0A8I3NJT5, A0A8I3NKF2, A0A8I3NKI2, A0A8I3NL12, A0A8I3NL41, A0A8I3NMC4, A0A8I3NNB4, A0A8I3NNK8, A0A8I3NNL0, A0A8I3NNW4, A0A8I3NR01, A0A8I3NRG8, A0A8I3NSI9, A0A8I3NTA3, A0A8I3NV43, A0A8I3NVL4, A0A8I3NXQ9, A0A8I3NXS2, A0A8I3NYQ5, A0A8I3P022, A0A8I3P0I0, A0A8I3P0Q5, A0A8I3P0W3, A0A8I3P1A7,
A0A8I3P308, A0A8I3P526, A0A8I3P5J5, A0A8I3P6U7, A0A8I3P7D0, A0A8I3P7V1, A0A8I3PAB7, A0A8I3PAX7, A0A8I3PBF2, A0A8I3PC01, A0A8I3PC64, A0A8I3PCR9, A0A8I3PD77, A0A8I3PEN2, A0A8I3PES0, A0A8I3PFN8, A0A8I3PFY3, A0A8I3PFZ3, A0A8I3PHK6, A0A8I3PHW2, A0A8I3PIQ0, A0A8I3PJX7, A0A8I3PKS1, A0A8I3PM43, A0A8I3PMH9,
A0A8I3PNK6, A0A8I3PP26, A0A8I3PQX4, A0A8I3PTD7, A0A8I3PTV2, A0A8I3PTW2, A0A8I3PVU6, A0A8I3PY96, A0A8I3Q150, A0A8I3Q1L2, A0A8I3Q202, A0A8I3Q2V8, A0A8I3Q455, A0A8I3Q483, A0A8I3Q534, A0A8I3Q541, A0A8I3Q5J8, A0A8I3Q5J9, A0A8I3Q654, A0A8I3Q698, A0A8I3Q703, A0A8I3Q7M1, A0A8I3Q8U4, A0A8I3Q8U8, A0A8I3Q9A1,
A0A8I3QM43, A0A8I3QML4, A0A8I3QVP2, A0A8I3QZK3, A0A8I3RPR6, A0A8I3RQR8, A0A8I3RQY9, A0A8I3RST2, A0A8I3RTB2, A0A8I3RTS4, A0A8I3RWN5, A0A8I3RX87, A0A8I3RZN9, A0A8I3RZX6, A0A8I3RZY1, A0A8I3S048, A0A8I3S0L3, A0A8I3S0L7, A0A8I3S195, A0A8I3S1K4, A0A8I3S3E7, A0A8I3S3I3, A0A8I3S3N1, A0A8I3S4B1, A0A8I3S5D6,
A0A8I3S5Y0, A0A8I3S6U6, A0A8I3S8X1, A0A8I3SAH2, ABCE1, CHST2, CPEB1, CPEB2, CPEB3, CPEB4, EEF2, EIF1AD, EIF1AX, EIF2A, EIF2B3, EIF4G1, EPRS1, FAU, GFM1, GFM2, GUF1, LOC100683928, LOC100684485, LOC100685290, LOC100685685,
LOC100686364, LOC100687166, LOC100687687, LOC100855547, LOC100856299, LOC100856351, LOC100856611, LOC100856765, LOC102153530, LOC102154393, LOC102155220, LOC102155800, LOC102156556, LOC102157274, LOC102157323, LOC106557657, LOC106557682, LOC106557693, LOC106557771, LOC106557880, LOC106558045, LOC106558139, LOC106558335, LOC106558419, LOC106558632,
LOC106558887, LOC106558923, LOC106559080, LOC106559163, LOC106559170, LOC106559461, LOC106559504, LOC106559613, LOC106559663, LOC106559752, LOC106559787, LOC106559872, LOC106559922, LOC106560013, LOC111096443, LOC111096978, LOC119864483, LOC119864697, LOC119865194, LOC119865614, LOC119866623, LOC119867317, LOC119868317, LOC119868360, LOC119868752,
LOC119870509, LOC119871403, LOC119872019, LOC119873878, LOC119876347, LOC119876411, LOC119876965, LOC119877482, LOC119877541, LOC119879425, LOC119880471, LOC119881401, LOC119881433, LOC479087, LOC488146, LOC490332, LOC607191, LOC608703, LOC608750, LOC608772, LOC610388, METTL17, MRPL1, MRPL13, MRPL14,
MRPL15, MRPL16, MRPL18, MRPL19, MRPL2, MRPL20, MRPL23, MRPL27, MRPL3, MRPL32, MRPL35, MRPL36, MRPL37, MRPL4, MRPL47, MRPL49, MRPL9, MRPS14, MRPS15, MRPS17L, MRPS18A, MRPS18B, MRPS18C, MRPS2, MRPS21,
MRPS23, MRPS24, MRPS30, MRPS9, MRRF, MTG1, NARS1, QARS1, QRSL1, RPL10A, RPL13, RPL13A, RPL14, RPL15, RPL18, RPL18A, RPL19, RPL22, RPL22L1, RPL23, RPL27, RPL28, RPL32, RPL34, RPL35,
RPL35A, RPL36, RPL36AL, RPL37A, RPL38, RPL3L, RPL4, RPL8, RPL9, RPS11, RPS12, RPS13, RPS15, RPS15A, RPS16, RPS17, RPS18, RPS19, RPS20, RPS21, RPS23, RPS24, RPS26, RPS27A, RPS27L,
RPS28, RPS29, RPS3, RPS5, RPS6, RPS7, RPS8, RPS9, RPSA, SEPSECS, TRNAS-AGA, TRNAS-UGA, UBA52, WARS1, ZAR1, ZAR1L

Genes annotated directly: involved in, IBA (22):
A0A8I3MDL1, A0A8I3MIA6, A0A8I3MJN9, A0A8I3MSJ0, A0A8I3MSW0, A0A8I3N2W0, A0A8I3NW77, A0A8I3P645, A0A8I3PIT2, A0A8I3PVA5, A0A8I3RT44, A0A8I3RW40, A0A8I3RWV2, A0A8I3S0I8, A0A8I3S0N5, EEF1A1, GSPT1, GSPT2, LOC102153873, LOC487375, MRPL10, RARS1

Genes annotated directly: involved in, IEA; IBA (42):
A0A8I3N0Y6, A0A8I3N464, A0A8I3N4X8, A0A8I3NGL6, A0A8I3NLH1, A0A8I3NM91, A0A8I3NSS3, A0A8I3NWX5, A0A8I3P4S0, A0A8I3P848, A0A8I3PFW4, A0A8I3PGP8, A0A8I3PI52, A0A8I3Q4U6, A0A8I3Q6C9, A0A8I3QWC8, A0A8I3S6U7, A0A8I3SCD0, LOC100855683, LOC102154781, LOC111095093, LOC119869157, LOC607844, LOC608162, MRPL11,
MRPL12, MRPL22, MRPL24, MRPL30, MRPS11, MRPS12, MRPS5, MRPS7, RPL10, RPL10L, RPL12, RPL3, RPS14, RPS2, RPS27, RPS3A, RPS4X

Genes annotated directly: involved in, IBA; IEA (5):
- MRPL41 (mitochondrial ribosomal protein L41)
- MRPL51 (mitochondrial ribosomal protein L51)
- MRPL52 (mitochondrial ribosomal protein L52)
- MRPL55 (mitochondrial ribosomal protein L55)
- SRBD1 (S1 RNA binding domain 1)

Complexes and other annotated entities (94):
- familiaris (dog) tRNA-Ala: involved in, IEA
- familiaris (dog) lncRNA (ENSCAFG00845017653.1): involved in, IEA
- familiaris (dog) tRNA-Phe: involved in, IEA
- familiaris (dog) lncRNA (ENSCAFG00845028158.1): involved in, IEA
- familiaris (dog) lncRNA (ENSCAFG00040014062.1): involved in, IEA
- familiaris (dog) lncRNA (ENSCAFG00845016776.1): involved in, IEA
- familiaris (dog) lncRNA (ENSCAFG00845014495.1): involved in, IEA
- familiaris (dog) lncRNA (ENSCAFG00845013188.1): involved in, IEA
- familiaris (dog) tRNA-Glu: involved in, IEA
- familiaris (dog) partial tRNA-Glu: involved in, IEA
- familiaris (dog) lncRNA (ENSCAFG00000055640.1): involved in, IEA
- familiaris (dog) tRNA-Ile: involved in, IEA
- familiaris (dog) lncRNA (ENSCAFG00845004144.1): involved in, IEA
- familiaris (dog) partial tRNA-Ser: involved in, IEA
- familiaris (dog) lncRNA (ENSCAFG00000057753.1): involved in, IEA
- familiaris (dog) lncRNA (ENSCAFG00000058462.1): involved in, IEA
- familiaris (dog) lncRNA (ENSCAFG00000054605.1): involved in, IEA
- familiaris tRNA-Sup (CTA) (tRNA-Sup-CTA-2-1): involved in, IEA
- familiaris (dog) lncRNA (ENSCAFG00030020223.1): involved in, IEA
- familiaris (dog) lncRNA (ENSCAFG00845020967.1): involved in, IEA
- familiaris (dog) lncRNA (ENSCAFG00845028364.1): involved in, IEA
- familiaris (dog) lncRNA (ENSCAFG00000050917.1): involved in, IEA
- familiaris (dog) partial tRNA-Lys: involved in, IEA
- familiaris (dog) tRNA-Ser: involved in, IEA
- familiaris (dog) partial tRNA-Ile: involved in, IEA
- familiaris (dog) lncRNA (ENSCAFG00845002821.1): involved in, IEA
- familiaris tRNA-Sup (CTA) (tRNA-Sup-CTA-1-1): involved in, IEA
- familiaris (dog) lncRNA (ENSCAFG00000050898.1): involved in, IEA
- familiaris (dog) lncRNA (ENSCAFG00845027807.1): involved in, IEA
- familiaris (dog) tRNA-His: involved in, IEA
- familiaris (dog) tRNA-Tyr: involved in, IEA
- familiaris (dog) lncRNA (ENSCAFG00000051152.1): involved in, IEA
- familiaris (dog) lncRNA (ENSCAFG00845017983.1): involved in, IEA
- familiaris (dog) lncRNA (ENSCAFG00845004140.1): involved in, IEA
- familiaris (dog) lncRNA (ENSCAFG00040016445.1): involved in, IEA
- familiaris (dog) lncRNA (ENSCAFG00845010031.1): involved in, IEA
- familiaris (dog) lncRNA (ENSCAFG00000058485.1): involved in, IEA
- familiaris (dog) lncRNA (ENSCAFG00000058676.1): involved in, IEA
- familiaris (dog) lncRNA (ENSCAFG00845028754.1): involved in, IEA
- familiaris (dog) lncRNA (ENSCAFG00000057579.1): involved in, IEA
- familiaris (dog) lncRNA (ENSCAFG00000053440.1): involved in, IEA
- familiaris (dog) partial tRNA-Gln: involved in, IEA
- familiaris (dog) tRNA: involved in, IEA
- familiaris (dog) lncRNA (ENSCAFG00845020648.1): involved in, IEA
- familiaris (dog) lncRNA (ENSCAFG00845012595.1): involved in, IEA
- familiaris (dog) partial tRNA-Gly: involved in, IEA
- familiaris (dog) partial tRNA-Phe: involved in, IEA
- familiaris (dog) lncRNA (ENSCAFG00000058514.1): involved in, IEA
- familiaris (dog) lncRNA (ENSCAFG00845029402.1): involved in, IEA
- familiaris (dog) lncRNA (ENSCAFG00000052987.1): involved in, IEA
- familiaris (dog) lncRNA (ENSCAFG00030020208.1): involved in, IEA
- familiaris (dog) lncRNA (ENSCAFG00000053006.1): involved in, IEA
- familiaris (dog) lncRNA (ENSCAFG00000052328.1, ENSCAFG00845022221.1): involved in, IEA
- familiaris (dog) lncRNA (ENSCAFG00845004416.1): involved in, IEA
- familiaris (dog) partial tRNA-Leu: involved in, IEA
- familiaris (dog) tRNA-Asp: involved in, IEA
- familiaris (dog) tRNA-Gly: involved in, IEA
- familiaris (dog) lncRNA (ENSCAFG00845006971.1): involved in, IEA
- familiaris (dog) lncRNA (ENSCAFG00040018390.1): involved in, IEA
- familiaris (dog) tRNA-Arg: involved in, IEA
- familiaris (dog) lncRNA (ENSCAFG00000053159.1): involved in, IEA
- familiaris (dog) partial tRNA-Tyr: involved in, IEA
- familiaris (dog) lncRNA (ENSCAFG00000057787.1): involved in, IEA
- familiaris (dog) lncRNA (ENSCAFG00000054020.1): involved in, IEA
- familiaris (dog) lncRNA (ENSCAFG00845019504.1): involved in, IEA
- familiaris (dog) tRNA-Gln: involved in, IEA
- familiaris (dog) lncRNA (ENSCAFG00845021023.1): involved in, IEA
- familiaris tRNA-Und (NNN) (tRNA-Und-NNN-2-1): involved in, IEA
- familiaris (dog) lncRNA (ENSCAFG00845029372.1): involved in, IEA
- familiaris (dog) lncRNA (ENSCAFG00845021356.1): involved in, IEA
- familiaris (dog) lncRNA (ENSCAFG00000057697.1): involved in, IEA
- familiaris (dog) lncRNA (ENSCAFG00845007312.1): involved in, IEA
- familiaris (dog) lncRNA (ENSCAFG00000056972.1): involved in, IEA
- familiaris (dog) lncRNA (ENSCAFG00000054801.1): involved in, IEA
- familiaris (dog) lncRNA (ENSCAFG00000052478.1): involved in, IEA
- familiaris (dog) tRNA-Lys: involved in, IEA
- familiaris (dog) lncRNA (ENSCAFG00030019367.1): involved in, IEA
- familiaris (dog) lncRNA (ENSCAFG00030016851.1): involved in, IEA
- familiaris (dog) lncRNA (ENSCAFG00845020163.1): involved in, IEA
- familiaris (dog) lncRNA (ENSCAFG00000051033.1): involved in, IEA
- familiaris (dog) lncRNA (ENSCAFG00030016088.1): involved in, IEA
- familiaris (dog) lncRNA (ENSCAFG00000052594.1): involved in, IEA
- familiaris (dog) lncRNA (ENSCAFG00000053337.1): involved in, IEA
- familiaris (dog) partial tRNA-His: involved in, IEA
- familiaris (dog) lncRNA (ENSCAFG00845018004.1): involved in, IEA
- familiaris (dog) partial tRNA-Ala: involved in, IEA
- familiaris (dog) lncRNA (ENSCAFG00000050254.1): involved in, IEA
- familiaris (dog) tRNA-Met: involved in, IEA
- familiaris (dog) lncRNA (ENSCAFG00030022678.1): involved in, IEA
- familiaris (dog) tRNA-Leu: involved in, IEA
- familiaris (dog) lncRNA (ENSCAFG00845020951.1): involved in, IEA
- familiaris (dog) lncRNA (ENSCAFG00845017063.1): involved in, IEA
- familiaris (dog) lncRNA (ENSCAFG00000054284.1): involved in, IEA
- familiaris (dog) lncRNA (ENSCAFG00040022951.1): involved in, IEA

Further genes annotated to more specific terms (184):
A0A8I3MGG6 A0A8I3MP59 A0A8I3N1I0 A0A8I3N445 A0A8I3NA09 A0A8I3NBL5 A0A8I3NKT5 A0A8I3NUL9 A0A8I3NWB2 A0A8I3NX46 A0A8I3P5Y5 A0A8I3P779 A0A8I3P8X2 A0A8I3PBW6 A0A8I3PEQ2 A0A8I3PIG4 A0A8I3PNI8 A0A8I3PSZ3 A0A8I3PX40 A0A8I3PXR2 A0A8I3PZX9 A0A8I3Q422 A0A8I3QX28 A0A8I3RRS8 A0A8I3RZY9
A0A8I3S5U4 A0A8I3S739 A0A8I3S9D5 AARS1 AARS2 ANKZF1 ASCC2 ASCC3 CARS1 CARS2 CDK5RAP3 CDKAL1 CHCHD1 DALRD3 DAP3 DARS1 DARS2 DDRGK1 DENR DHX29 DHX33 DRG1 DRG2 EARS2 EEF1A2
EEF1B2 EEF1D EEFSEC EIF1 EIF1B EIF2B1 EIF2B2 EIF2B5 EIF2D EIF2S1 EIF2S2 EIF2S3 EIF3A EIF3B EIF3D EIF3E EIF3F EIF3G EIF3H EIF3I EIF3J EIF3K EIF3L EIF3M EIF4A1
EIF4A2 EIF4E EIF4E1B EIF4E3 EIF4G2 EIF4G3 EIF5 EIF5A EIF5A2 EIF5B EIF6 ELAC1 ETF1 FARS2 FARSA FASTKD2 FTSJ1 GADD45GIP1 GARS1 GATB GATC GCN1 GTPBP1 GTPBP2 HARS1
HARS2 HEMK1 IARS1 IARS2 KARS1 KLHDC10 LARP1 LARS1 LARS2 LOC100685582 LOC119864693 LOC119866572 LOC119868749 LOC119868860 LOC119868876 LOC119881735 LOC479795 LOC480510 LOC487150 LOC611215 LOC612587 LRRC47 LTN1 MARS1 MARS2
MCTS1 MIF4GD MRPL43 MRPL44 MRPL48 MRPL57 MRPL58 MRPS25 MRPS27 MRPS28 MRPS34 MRPS35 MTFMT MTIF2 MTIF3 MTRES1 MTRF1 MTRF1L MTRFR NARS2 NEMF PARS2 PTCD3 PTRH1 RARS2
RNF14 RNF25 RPL24 RPL29 RPL7A RPLP0 RPLP1 RPLP2 SARS1 SARS2 SAYSD1 SECISBP2 SECISBP2L SELENOF SKIC3 SLBP TARS1 TARS2 TARS3 TCF25 TRIP4 TRNAU1AP TRNT1 TSFM TUFM
UFSP2 USP10 VARS1 VARS2 WARS2 YARS1 YARS2 ZC3H15 ZNF598

GO term: translation
The cellular metabolic process in which a protein is formed, using the sequence of a mature mRNA or circRNA molecule to specify the sequence of amino acids in a polypeptide chain. Translation is mediated by the ribosome, and begins with the formation of a ternary complex between aminoacylated initiator methionine tRNA, GTP, and initiation factor 2, which subsequently associates with the small subunit of the ribosome and an mRNA or circRNA. Translation ends with the release of a polypeptide chain from the ribosome.
Identifier: GO:0006412
Synonyms: protein translation
Parent terms: is a macromolecule biosynthetic process; is a protein metabolic process; part of protein biosynthetic process
Child terms with annotated genes: cytoplasmic translation (188); translational initiation (68); translational elongation (71); translational termination (9); tRNA aminoacylation for protein translation (45); mitochondrial translation (62); translation at synapse (1); maintenance of translational fidelity (2)
